Gene list: Hedgehog Family -> ARRB1/ARRB2 Canonical Signaling
Species: Homo sapiens
Database: Enrichr library Elsevier Pathway Collection
Set type: genes taking part in a curated pathway
Resource: http://www.transgene.ru/disease-pathways/

Genes (16):
- KIF7 (kinesin family member 7)
- PDPK1 (3-phosphoinositide dependent protein kinase 1)
- GSK3B (glycogen synthase kinase 3 beta)
- SHH (sonic hedgehog signaling molecule)
- SMO (smoothened, frizzled class receptor)
- GLI1 (GLI family zinc finger 1)
- ARRB2 (arrestin beta 2)
- DHH (desert hedgehog signaling molecule)
- KIF3A (kinesin family member 3A)
- PTCH1 (patched 1)
- IHH (Indian hedgehog signaling molecule)
- AKT1 (AKT serine/threonine kinase 1)
- ARRB1 (arrestin beta 1)
- SUFU (SUFU negative regulator of hedgehog signaling)
- GLI2 (GLI family zinc finger 2)
- GRK2 (G protein-coupled receptor kinase 2)
